# proteasome binding (GO:0070628)

Organism: Caenorhabditis elegans
Source: WormEnrichr library GO Molecular Function GeneRIF
Set type: genes linked to the term through PubMed papers that mention both

Genes (36):
daf-16, cul-4, puf-8, ced-3, efl-1, lin-18, kgb-1, tra-1, mat-3, mel-26, smn-1, cul-2, cul-3, sys-1, dkf-1, lin-35, ddi-1, aip-1, elt-2, csn-5, ubr-1, lin-28, pdr-1, cdc-48.1, dcn-1,
glh-1, rle-1, rnt-1, mei-1, wdr-23, skn-1, ned-8, C18H2.2, rpn-10, mib-1, ddb-1
